# Cervix cancer

Organism: Homo sapiens
Source: Human Phenotype Ontology gene annotations

A tumor of the uterine cervix.

Genes with this phenotype in their diseases (6):
- CDKN1B (cyclin dependent kinase inhibitor 1B): Multiple endocrine neoplasia type 4 (ORPHA:276152, occasional)
- CXCR4 (C-X-C motif chemokine receptor 4): WHIM syndrome (ORPHA:51636, occasional)
- FGFR3 (fibroblast growth factor receptor 3): Uterine Cervical Neoplasms (OMIM:603956)
- MAD1L1 (mitotic arrest deficient 1 like 1): mosaic variegated aneuploidy syndrome 7 with inflammation and tumor predisposition (OMIM:620189, 1/1)
- SRY (sex determining region Y): 45,X/46,XY mixed gonadal dysgenesis (ORPHA:1772, occasional)
- STK11 (serine/threonine kinase 11): Peutz-Jeghers syndrome (ORPHA:2869, occasional)

Identifier: HP:0030079
Parent terms: is a Cervical neoplasm
